protein heterooligomerization
Gallus gallus, Gene Ontology annotations

The process of creating protein oligomers, compounds composed of a small number, usually between three and ten, of component monomers that are not all identical. Oligomers may be formed by the polymerization of a number of monomers or the depolymerization of a large protein polymer.

Identifier: GO:0051291
Synonyms: protein heterooligomer assembly; protein heterooligomer biosynthesis; protein heterooligomer biosynthetic process; protein heterooligomer formation
Parent terms: is a protein complex oligomerization
Child terms with annotated genes: protein heterotetramerization (8)
Aspect: biological process
Evidence codes: IEA electronic annotation

Genes annotated directly: involved in, IEA (4):
CALHM3, TMEM120A, CALHM1, TMEM120B

Further genes annotated to more specific terms (8):
- A0A8V0XGA7
- CPSF6 (cleavage and polyadenylation specific factor 6)
- CPSF7 (cleavage and polyadenylation specific factor 7)
- FARSA (phenylalanyl-tRNA synthetase alpha subunit)
- NUDT21 (nudix hydrolase 21)
- PKD1 (polycystin 1, transient receptor potential channel interacting)
- RRM1 (ribonucleotide reductase catalytic subunit M1)
- RRM2 (ribonucleotide reductase regulatory subunit M2)
